GOBP_REGULATION_OF_TRANSFORMING_GROWTH_FACTOR_BETA1_PRODUCTION
Homo sapiens, MSigDB 2026.2.Hs, GO biological process

regulation of transforming growth factor beta1 production

Exact source: GO:0032908

Members (12):
- SERPINB7 (serpin family B member 7)
- IL13 (interleukin 13)
- GATA6 (GATA binding protein 6)
- TMEM219 (transmembrane protein 219)
- TYROBP (transmembrane immune signaling adaptor TYROBP)
- FURIN (furin, paired basic amino acid cleaving enzyme)
- IL13RA2 (interleukin 13 receptor subunit alpha 2)
- ATP6AP2 (ATPase H+ transporting accessory protein 2)
- LAPTM4B (lysosomal protein transmembrane 4 beta)
- TSKU (tsukushi, small leucine rich proteoglycan)
- LUM (lumican)
- THBS1 (thrombospondin 1)
